# regulation of ergosterol biosynthetic process

Organism: Candida albicans SC5314
Source: Gene Ontology annotations
Aspect: biological process
Evidence codes: IMP mutant phenotype

Any process that modulates the frequency, rate or extent of the chemical reactions and pathways resulting in the formation of ergosterol.

Genes annotated directly (1):
- CAS5 (Cas5p): acts upstream of or within, IMP PMID:34491522

Identifier: GO:0032443
Parent terms: is a regulation of sterol biosynthetic process; is a regulation of alcohol biosynthetic process
Regulates: regulates ergosterol biosynthetic process
